# dCMP deaminase activity

Organism: Gallus gallus
Source: Gene Ontology annotations
Aspect: molecular function
Evidence codes: IBA biological aspect of ancestor; IEA electronic annotation

Catalysis of the reaction: dCMP + H2O = dUMP + NH4+.

Genes annotated directly (2):
- CDADC1 (cytidine and dCMP deaminase domain containing 1): enables, IBA
- DCTD (dCMP deaminase): enables, IEA

Identifier: GO:0004132
Parent terms: is a hydrolase activity, acting on carbon-nitrogen (but not peptide) bonds, in cyclic amidines; is a deaminase activity
